Organism: Mus musculus
Source: Gene Ontology annotations
Aspect: biological process
Evidence codes: IDA direct assay; IEA electronic annotation; IMP mutant phenotype; ISO sequence orthology; ISS sequence or structural similarity

Genes annotated directly (6):
- Agk (acylglycerol kinase): acts upstream of or within, IDA PMID:15252046
- Dgkb (diacylglycerol kinase, beta): involved in, ISS; ISO
- Dgkg (diacylglycerol kinase, gamma): involved in, IMP PMID:32033984; IEA; ISO
- Dgkh (diacylglycerol kinase, eta): involved in, IDA PMID:27643686
- Dgki (diacylglycerol kinase, iota): involved in, ISO; IEA
- Dgkz (diacylglycerol kinase zeta): involved in, IMP PMID:12883552; ISO

Genes annotated directly: involved in, ISS; IEA; ISO (4):
Dgka, Dgkd, Dgke, Dgkq

GO term: lipid phosphorylation
The process of introducing one or more phosphate groups into a lipid, any member of a group of substances soluble in lipid solvents but only sparingly soluble in aqueous solvents.
Identifier: GO:0046834
Parent terms: is a phosphorylation; is a lipid modification
